Transcription factor: DMRT1 (doublesex and mab-3 related transcription factor 1)
Species: Homo sapiens
Database: ChEA3 tissue library, cervix
Content: genes co-expressed with the factor in samples of this tissue

Co-expressed genes (300):
ACY3, CD200R1, RPL23AP37, HMGB1P11, SLC4A1APP1, AZU1, NPM1P37, BDP1P, RPL5P7, RPL12P33, MARCKSL1P2, SLC25A52, RPL21P134, AP002381.2, NDUFB4P11, RTN1, RP11-541M12.3, RP11-802O23.4, MTCO1P4, XXBAC-BPG637J10.3, RP11-344H11.5, ELAVL4, AC017078.1, RPL5P33, RP11-70F11.2,
MTND1P5, RP11-182N22.7, RP11-451M19.2, RPL12P43, ARL6IP1P2, RP11-566F5.1, FTLP1, FABP5P12, ANOS2P, CCL13, RP11-364P2.2, DAO, CTC-329H14.1, RP11-2J18.1, RP11-77P16.1, RP11-67P15.1, RP11-640N20.8, RPS27P15, RP1-281H8.3, KCNK17, VEZF1P1, RP11-356M20.2, RPL31P49, REC114, RPL23P4,
RP11-504P24.5, MPO, RPL23AP95, ENPP3, AC133965.1, RP11-115L11.1, RPL7P37, RPL23AP25, DSC1, TAL2, RP4-796I17.5, CX3CR1, RP11-402J6.3, NME8, UGT2B11, TMEM150B, ZDHHC19, CHCHD2P6, EIF4EP1, ANKRD66, SSX1, RP11-637O19.3, RPL9P2, RP13-444K19.1, HMGB3P4,
RPL12P35, AC098824.6, RP11-8H2.1, CTD-2381F24.1, RPL23AP96, HNRNPA3P14, HNRNPA1P13, AL137860.1, RP11-1070B7.1, RP11-57K17.1, RP11-423E7.1, RP11-571F15.2, CLC, BTF3P7, GRIK1, APOC4, RPL37P6, RP11-178C3.6, EGR4, SLED1, TOP3BP1, HSPD1P6, IL12B, CLLU1-AS1, ABCG5,
PMCHL1, RP11-178C3.1, TRPC6, RP11-15J10.8, RP3-342P20.2, MUC15, CYSLTR2, TSHR, PRAMEF1, FRG1BP, BLZF2P, GLT1D1, RHCE, CLEC6A, RP11-119H12.1, MCUB, YWHAZP6, RPL21P116, RP11-290O12.1, IKZF1, RP11-568J23.1, RPL32P29, CTC-425K20.1, RPS4XP9, ANGPT4,
USP9YP3, RP11-548H18.2, UTY, USP51, CLNK, AC063976.7, RP11-452J6.2, ROPN1L, TIMM8AP1, FLT3, SLC38A11, TVP23A, CTB-133G6.1, RP13-258O15.1, COX6B1P4, RP11-449H3.2, ADPRH, GRK3, PMM2P1, BLACE, CPN1, KCTD9P3, GPX6, RP11-59H7.1, RP11-126M14.1,
DEFA4, RPL36P20, KIR2DS1, RP11-341D18.6, RPL26P34, OFD1P15Y, RPL18AP14, C1orf87, RP11-34E5.4, RPL17P45, MTCYBP22, RPL7P2, PIP, CISD1P1, HMGB1P17, KLF2P2, RP3-329A5.1, TOMM20P2, OR9A4, CEACAM4, RPS3AP12, ADORA3, RP11-320A16.1, RPS3AP14, RPL23AP72,
RP11-558F24.2, C12orf56, COX6B1P3, MMEL1, SPRR2B, RP11-793K1.1, RP3-521E19.3, MS4A3, AP000797.1, RP11-428L21.2, RP11-290L7.3, MTCO1P40, RP4-612B18.1, RP11-234N17.1, RP11-155G14.1, RP1-102G20.2, RPS7P5, AC104076.2, RP11-55K22.2, RP11-151H2.3, RP11-227H15.7, TNNT3, RPS24P16, RPL23AP83, HNRNPA3P4,
BCLAF1P1, TERB2, RP11-176H8.3, RP1-22N22.1, RP11-463H24.1, ATP5PDP1, ITLN1, HSPE1P6, UNC93B6, RP11-83J16.1, NPM1P41, FCER1A, CIB3, RP11-289K10.1, RP11-379B18.1, RPL7P27, RP13-228J13.5, RP11-509M23.1, LGALS12, MTCO2P2, RP11-389O22.5, EBF2, RPL21P8, RPL30P4, SUCNR1,
GPX7, SEC14L5, UBE2V1P2, AC104308.2, RTP4, AC007906.1, AC004980.9, PSMA6P1, SEZ6L, HNRNPA1P25, C1orf162, STAP1, ENPP5, RPL3P10, AC090804.1, TLR8, MTND3P12, BEND5, RP11-561B11.1, TMEM233, VAMP5, CCDC89, NAPSB, KRT8P10, CEACAM16,
RP11-321A17.3, C10orf53, FABP5P3, SSX13P, WASF4P, FNDC5, NPM1P38, LPAR6, RPL13AP2, OR1AB1P, RP11-507E23.1, RP11-708L7.7, RP11-428G5.7, RP11-320L11.2, ATP10A, AGO4, RP11-624J6.2, RP11-927P21.5, RPL26L1, RP11-327P2.7, RPS15AP6, MFNG, RPS4XP5, RP11-161H23.10, HBB,
PCDHB19P, IGFLR1, RP5-827C21.1, TCP1P1, MEIG1, ACRBP, FDPSP2, EEF1AKMT1, NXNL1, ARGFXP1, CLEC12B, RP11-537I16.2, RP11-366I13.3, HNRNPCP4, RP1-309K20.6, USP50, AC010468.1, HLA-DPB1, AC018463.5, CERKL, FGL2, RP11-448G4.2, CD1D, RP11-271C24.3, RP11-253E3.1
